Organism: Mus musculus
Source: Mouse Genome Informatics, Mammalian Phenotype annotations of single-gene genotypes

Genes whose perturbation gives this phenotype (41):
- Sh3pxd2b (SH3 and PX domains 2B): Sh3pxd2b<tm1.1Arte>/Sh3pxd2b<tm1.1Arte> PMID:27711054
- Pparg (peroxisome proliferator activated receptor gamma): Pparg<tm1Yec>/Pparg<tm1Yec> PMID:15249658; Pparg<tm2(tTA)Yba>/Pparg<+> PMID:17921248; Pparg<tm3(tTA)Yba>/Pparg<+> PMID:17921248
- Cidec (cell death-inducing DFFA-like effector c): Cidec<tm1Pli>/Cidec<tm1Pli> PMID:18682832
- Alkal2 (ALK and LTK ligand 2): Alkal2<tm1Schl>/Alkal2<tm1Schl> PMID:35412887; Alkal2<tm1a(EUCOMM)Hmgu>/Alkal2<tm1a(EUCOMM)Hmgu> PMID:35412887
- Gfra2 (glial cell line derived neurotrophic factor family receptor alpha 2): Gfra2<tm1Msa>/Gfra2<tm1Msa> PMID:12952919
- Prcp (prolylcarboxypeptidase (angiotensinase C)): Prcp<Gt(KST302)Byg>/Prcp<Gt(KST302)Byg> PMID:19620781
- Mapk8 (mitogen-activated protein kinase 8): Mapk8<tm1.1Jcbr>/Mapk8<tm1.1Jcbr> PMID:23349837
- Ncor1 (nuclear receptor co-repressor 1): Ncor1<tm1Laz>/Ncor1<tm1Laz> PMID:19037247
- C1qtnf1 (C1q and tumor necrosis factor related protein 1): C1qtnf1<tm1Lex>/C1qtnf1<tm1Lex> PMID:27555298
- Plvap (plasmalemma vesicle associated protein): Plvap<tm1.2Rvst>/Plvap<tm1.2Rvst> PMID:23237953
- Gpam (glycerol-3-phosphate acyltransferase, mitochondrial): Gpam<tm1Rcol>/Gpam<tm1Rcol> PMID:12417724; Gpam<tm1.1Dali>/Gpam<tm1.1Dali> PMID:18339309
- Chrm3 (cholinergic receptor, muscarinic 3, cardiac): Chrm3<tm1Jwe>/Chrm3<tm1Jwe> PMID:11242080
- Fto (FTO alpha-ketoglutarate dependent dioxygenase): Fto<tm1Urt>/Fto<tm1Urt> PMID:19234441
- Samd4 (sterile alpha motif domain containing 4): Samd4<m1Btlr>/Samd4<m1Btlr> PMID:24799716
- Cyth3 (cytohesin 3): Cyth3<tm2a(KOMP)Wtsi>/Cyth3<tm2a(KOMP)Wtsi> PMID:30837656
- Sik3 (SIK family kinase 3): Sik3<tm1Htake>/Sik3<tm1Htake> PMID:22662228
- Rbm38 (RNA binding motif protein 38): Rbm38<tm1.1Xch>/Rbm38<tm1.1Xch> PMID:25512531
- Rmi1 (RecQ mediated genome instability 1): Rmi1<Gt(pUHachi)0283Imeg>/Rmi1<+> PMID:20050919
- Tlr2 (toll-like receptor 2): Tlr2<tm1Kir>/Tlr2<tm1Kir> PMID:20407745
- Mbd5 (methyl-CpG binding domain protein 5): Mbd5<tm1.2Gxu>/Mbd5<tm1.2Gxu> PMID:23077600
- Adipor2 (adiponectin receptor 2): Adipor2<tm1Dgen>/Adipor2<tm1Dgen> PMID:17327425
- Arrdc3 (arrestin domain containing 3): Arrdc3<Gt(CSE151)Byg>/Arrdc3<Gt(CSE151)Byg> PMID:21982743
- Lepr (leptin receptor): Lepr<tm2Mgmj>/Lepr<tm2Mgmj> PMID:17415414
- Bag3 (BCL2-associated athanogene 3): Bag3<tm1.1Jhl>/Bag3<tm1.1Jhl> PMID:18840758
- Asah1 (N-acylsphingosine amidohydrolase 1): Asah1<tm1Medin>/Asah1<tm1Medin> PMID:23681708
- Gcgr (glucagon receptor): Gcgr<tm1Mjch>/Gcgr<tm1Mjch> PMID:12552113
- Pnrc2 (proline-rich nuclear receptor coactivator 2): Pnrc2<tm1Shch>/Pnrc2<tm1Shch> PMID:17971453
- Pgf (placental growth factor): Pgf<tm1Pec>/Pgf<tm1Pec> PMID:17003333
- Angptl3 (angiopoietin-like 3): Angptl3<hypl>/Angptl3<hypl> PMID:11788823
- Ppargc1b (peroxisome proliferative activated receptor, gamma, coactivator 1 beta): Ppargc1b<tm1.1Avp>/Ppargc1b<tm1.1Avp> PMID:17090215
- Bscl2 (BSCL2 lipid droplet biogenesis associated, seipin): Bscl2<tm1.2Gliu>/Bscl2<tm1.2Gliu> PMID:21551454; Bscl2<tm1.1Lchan>/Bscl2<tm1.1Lchan> PMID:22269949; Bscl2<tm1Geno>/Bscl2<tm1Geno> PMID:23680914
- Phf2 (PHD finger protein 2): Phf2<tm1.1Yima>/Phf2<tm1.1Yima> PMID:23274892
- G0s2 (G0/G1 switch gene 2): G0s2<tm1(KOMP)Vlcg>/G0s2<tm1(KOMP)Vlcg> PMID:24194501
- Cebpb (CCAAT/enhancer binding protein beta): Cebpb<tm1Vpo>/Cebpb<tm1Vpo> PMID:10747954
- Sprtn (SprT-like N-terminal domain): Sprtn<tm1Yjm>/Sprtn<tm1Yjm> PMID:25501849
- Rbl1 (RB transcriptional corepressor like 1): Rbl1<tm1Mru>/Rbl1<tm1Mru> PMID:16271529
- Asap1 (ArfGAP with SH3 domain, ankyrin repeat and PH domain1): Asap1<Gt(RRS873)Byg>/Asap1<Gt(RRS873)Byg> PMID:31246957
- Rxfp4 (relaxin family peptide receptor 4): Rxfp4<tm1Sora>/Rxfp4<tm1Sora> PMID:25028498
- Slc2a4 (solute carrier family 2 (facilitated glucose transporter), member 4): Slc2a4<tm1Mch>/Slc2a4<tm1Mch> PMID:7675081
- Pde3b (phosphodiesterase 3B, cGMP-inhibited): Pde3b<tm1Yhc>/Pde3b<tm1Yhc> PMID:17143332
- Eif4ebp1 (eukaryotic translation initiation factor 4E binding protein 1): Eif4ebp1<tm1Nso>/Eif4ebp1<tm1Nso> PMID:11590436

Phenotype: decreased gonadal fat pad weight
less than average weight of the encapsulated adipose tissue associated with the ovaries or testes
Identifier: MP:0009283
Synonyms: decreased perigonadal fat pad weight; reduced gonadal fat depot
Parent terms: is a abnormal gonadal fat pad morphology
